Organism: Bos taurus
Source: Gene Ontology annotations
Aspect: molecular function
Evidence codes: IBA biological aspect of ancestor; IEA electronic annotation

Genes annotated directly (2):
- PTGS1 (prostaglandin-endoperoxide synthase 1): enables, IBA
- PTGS2 (prostaglandin-endoperoxide synthase 2): enables, IBA

Genes annotated directly: enables, IEA (14):
ADO ALOX12 ALOX12B ALOX12E ALOX15 ALOX15B ALOX5 ALOXE3 BCO1 BCO2 CDO1 IDO1 IDO2 RPE65

Further genes annotated to more specific terms (7):
- ETHE1 (ETHE1 persulfide dioxygenase)
- HGD (homogentisate 1,2-dioxygenase)
- HAAO (3-hydroxyanthranilate 3,4-dioxygenase)
- HPDL (4-hydroxyphenylpyruvate dioxygenase like)
- TDO2 (tryptophan 2,3-dioxygenase)
- HPD (4-hydroxyphenylpyruvate dioxygenase)
- ADI1 (acireductone dioxygenase 1)

GO term: oxidoreductase activity, acting on single donors with incorporation of molecular oxygen, incorporation of two atoms of oxygen
Catalysis of an oxidation-reduction (redox) reaction in which hydrogen or electrons are transferred from one donor, and two oxygen atoms is incorporated into a donor.
Identifier: GO:0016702
Parent terms: is a oxidoreductase activity, acting on single donors with incorporation of molecular oxygen; is a dioxygenase activity
Child terms with annotated genes: 3-hydroxyanthranilate 3,4-dioxygenase activity (1); beta-carotene 15,15'-dioxygenase activity (3); 4-hydroxyphenylpyruvate dioxygenase activity (2); arachidonate 5-lipoxygenase activity (1); arachidonate 12(S)-lipoxygenase activity (7); homogentisate 1,2-dioxygenase activity (1); L-tryptophan 2,3-dioxygenase activity (3); acireductone dioxygenase (Ni2+-requiring) activity (1); acireductone dioxygenase [iron(II)-requiring] activity (1); carotenoid dioxygenase activity (2); linoleate 13S-lipoxygenase activity (7); cysteine dioxygenase activity (1); indoleamine 2,3-dioxygenase activity (2); arachidonate 8(S)-lipoxygenase activity (1); arachidonate 8(R)-lipoxygenase activity (1); cysteamine dioxygenase activity (1); sulfur dioxygenase activity (1); arachidonate 15-lipoxygenase activity (3); beta,beta-carotene-9',10'-cleaving oxygenase activity (1); linoleate 9S-lipoxygenase activity (2)
